# BIOCARTA_WNT_PATHWAY

Organism: Mus musculus
Source: MSigDB 2026.2.Mm, BioCarta pathways

WNT Signaling Pathway. Wnt family members are secreted glycoproteins who bind to cell surface receptors such as Frizzled. Wnt members can play a role in the expression of many genes by interacting with multiple disparate signaling pathways. Shown is the Wnt/beta-catenin pathway.

Members (23):
Ppard, Frat1, Nlk, Ctbp1, Wnt1, Csnk2a2, Myc, Btrc, Map3k7, Tle1, Ctnnb1, Smad4, Fzd1, Axin1, Wif1, Gsk3b, Crebbp, Apc, Dvl1, Hnf1a, Ccnd1, Ppp2ca, Csnk2a1
